inner acrosomal membrane
Homo sapiens, Harmonizome dataset COMPARTMENTS Text-mining Protein Localization Evidence Scores

The acrosomal membrane region that underlies the acrosomal vesicle and is located toward the sperm nucleus. This region is responsible for molecular interactions allowing the sperm to penetrate the zona pellucida and fuses with the egg plasma membrane. (Gene Ontology, GO_0002079)

Set type: cellular component
Association: protein-cellular component associations from automated text-mining of biomedical literature
Measurement: association by text-mining

Genes (48):
SPAM1 CD46 ACR SPACA1 ADM ACRV1 TMEM190 CALCRL SPACA4 RAMP2 PSMD8 MSH6 ZP3 ZP2 RAMP1 CD55 ZAN ZPBP IZUMO1 CD59 PHB2 CREB3L4 PLA2G5 RAMP3 ZNF77
ARSA NPTXR PLAUR P4HTM PRIMA1 CD9 HSPA1B CKB MLPH PSMD4 RPE65 TBX1 CDIPT NEDD4L HSPA1A CALCA SGK1 CKM PGRMC1 ALLC CAMP FTL FTH1
